HDAC8
Homo sapiens, miEAA, NPInter mature

microRNAs (2):
- hsa-miR-335-3p
- hsa-miR-670-5p
